# Fibroblasts, Multiple tissues

Organism: Homo sapiens
Source: singleCellBase
Tissue: Multiple tissues

Markers, PMID 32903321 (1):
- DCN (decorin)

Markers, PMID 33290721 (1):
F3

Subtypes: Adult colonic mucosal S2 fibroblasts
Papers: Localization of Cell Receptor-Related Genes of SARS-CoV-2 in the Kidney through Single-Cell Transcriptome Analysis | Single-Cell Sequencing of Developing Human Gut Reveals Transcriptional Links to Childhood Crohn Disease
